Organism: Mus musculus
Source: Gene Ontology annotations
Aspect: biological process
Evidence codes: IMP mutant phenotype

Genes annotated directly (2):
- Cep131 (centrosomal protein 131): acts upstream of or within, IMP (occurs in spermatid; occurs in testis) PMID:24415959
- Spag17 (sperm associated antigen 17): involved in, IMP PMID:29690537

GO term: intramanchette transport
The movement of vesicles and protein complexes carried out by molecular motors, kinesins and dynein, along the microtubule tracks within the manchette and by myosin along actin filaments.
Identifier: GO:1990953
Parent terms: is a protein-containing complex localization; is a protein transport along microtubule; part of spermatid development
